abnormal iga level
Mus musculus (genes given as human orthologs), Harmonizome dataset MPO Gene-Phenotype Associations

deviation from the normal levels of immunoglobulin class A level (Mammalian Phenotype Ontology, MP_0020171)

Link: http://www.informatics.jax.org/searches/Phat.cgi?id=MP:0020171
Set type: phenotype
Association: gene-phenotype associations from phenotyping studies of knockout mice
Measurement: association by various assays depending on phenotype

Genes (100):
- IL5RA (interleukin 5 receptor subunit alpha)
- OTUD7B (OTU deubiquitinase 7B)
- ASH1L (ASH1 like histone lysine methyltransferase)
- TNFSF13 (TNF superfamily member 13)
- CD79B (CD79b molecule)
- SPPL2A (signal peptide peptidase like 2A)
- WAS (WASP actin nucleation promoting factor)
- FCGR2B (Fc gamma receptor IIb)
- IGHD (immunoglobulin heavy constant delta)
- ATP11C (ATPase phospholipid transporting 11C (ATP11C blood group))
- IL21R (interleukin 21 receptor)
- NFATC1 (nuclear factor of activated T cells 1)
- LYN (LYN proto-oncogene, Src family tyrosine kinase)
- MYD88 (MYD88 innate immune signal transduction adaptor)
- RGS13 (regulator of G protein signaling 13)
- IL2RA (interleukin 2 receptor subunit alpha)
- PDCD1 (programmed cell death 1)
- GCNT3 (glucosaminyl (N-acetyl) transferase 3, mucin type)
- ICOS (inducible T cell costimulator)
- PRKCD (protein kinase C delta)
- CYLD (CYLD lysine 63 deubiquitinase)
- SHARPIN (SHANK associated RH domain interactor)
- IL13RA2 (interleukin 13 receptor subunit alpha 2)
- MADCAM1 (mucosal vascular addressin cell adhesion molecule 1)
- EFS (embryonal Fyn-associated substrate)
- SPTA1 (spectrin alpha, erythrocytic 1)
- MAN2A1 (mannosidase alpha class 2A member 1)
- CYP7B1 (cytochrome P450 family 7 subfamily B member 1)
- NLRP6 (NLR family pyrin domain containing 6)
- ITGB2 (integrin subunit beta 2)
- GPR132 (G protein-coupled receptor 132)
- CD81 (CD81 molecule)
- IL23A (interleukin 23 subunit alpha)
- ZC3H12A (zinc finger CCCH-type containing 12A)
- HMGN5 (high mobility group nucleosome binding domain 5)
- CH25H (cholesterol 25-hydroxylase)
- DLL1 (delta like canonical Notch ligand 1)
- POU2AF1 (POU class 2 homeobox associating factor 1)
- PTPRC (protein tyrosine phosphatase receptor type C)
- CD83 (CD83 molecule)
- PVR (PVR cell adhesion molecule)
- CCR10 (C-C motif chemokine receptor 10)
- RELA (RELA proto-oncogene, NF-kB subunit)
- HOXC4 (homeobox C4)
- NIPAL3 (NIPA like domain containing 3)
- LTA (lymphotoxin alpha)
- PIK3CD (phosphatidylinositol-4,5-bisphosphate 3-kinase catalytic subunit delta)
- LTB (lymphotoxin beta)
- ICOSLG (inducible T cell costimulator ligand)
- PIK3C2A (phosphatidylinositol-4-phosphate 3-kinase catalytic subunit type 2 alpha)
- CD40 (CD40 molecule)
- MIR150 (microRNA 150)
- CCR6 (C-C motif chemokine receptor 6)
- TIMD4 (T cell immunoglobulin and mucin domain containing 4)
- GNAI2 (G protein subunit alpha i2)
- PYCARD (PYD and CARD domain containing)
- FAS (Fas cell surface death receptor)
- MYSM1 (Myb like, SWIRM and MPN domains 1)
- TNFRSF9 (TNF receptor superfamily member 9)
- CARD11 (caspase recruitment domain family member 11)
- PARP14 (poly(ADP-ribose) polymerase family member 14)
- JCHAIN (joining chain of multimeric IgA and IgM)
- IL6 (interleukin 6)
- IGHM (immunoglobulin heavy constant mu)
- FASLG (Fas ligand)
- RAG2 (recombination activating 2)
- TNFRSF13B (TNF receptor superfamily member 13B)
- INCA1 (inhibitor of CDK, cyclin A1 interacting protein 1)
- NPY1R (neuropeptide Y receptor Y1)
- SH3BP2 (SH3 domain binding protein 2)
- NFKB2 (nuclear factor kappa B subunit 2)
- LIG4 (DNA ligase 4)
- TANK (TRAF family member associated NFKB activator)
- REL (REL proto-oncogene, NF-kB subunit)
- CD19 (CD19 molecule)
- BST1 (bone marrow stromal cell antigen 1)
- IL2 (interleukin 2)
- NFKBIA (NFKB inhibitor alpha)
- CD40LG (CD40 ligand)
- TBK1 (TANK binding kinase 1)
- BCL2L11 (BCL2 like 11)
- TNF (tumor necrosis factor)
- JAK1 (Janus kinase 1)
- TNIP1 (TNFAIP3 interacting protein 1)
- NFKB1 (nuclear factor kappa B subunit 1)
- BACH2 (BACH transcriptional regulator 2)
- MAP3K14 (mitogen-activated protein kinase kinase kinase 14)
- IFNG (interferon gamma)
- PTPN6 (protein tyrosine phosphatase non-receptor type 6)
- BATF (basic leucine zipper ATF-like transcription factor)
- BIRC3 (baculoviral IAP repeat containing 3)
- RIF1 (replication timing regulatory factor 1)
- IL4 (interleukin 4)
- AICDA (activation induced cytidine deaminase)
- STAT6 (signal transducer and activator of transcription 6)
- PIGR (polymeric immunoglobulin receptor)
- IL13RA1 (interleukin 13 receptor subunit alpha 1)
- REG3G (regenerating family member 3 gamma)
- BBX (BBX high mobility group box domain containing)
- IL6ST (interleukin 6 cytokine family signal transducer)
